Disease: alopecia
Species: Homo sapiens
Database: Alliance of Genome Resources disease annotations
Description: A hypotrichosis that is characterized by a loss of hair from the head or body.
Identifier: DOID:987
Synonyms: AGA1; alopecia cicatrisata; alopecia cicatrisatas; androgenetic alopecia 1; Baldness; Female Pattern Baldness
Parent terms: is a hypotrichosis; is a Anatomical Pathological Conditions
Child terms with annotated genes: alopecia universalis (2); mandibulofacial dysostosis with alopecia (1); atrichia with papular lesions (2); T-cell immunodeficiency, congenital alopecia, and nail dystrophy (1); autosomal recessive cerebral arteriopathy with subcortical infarcts and leukoencephalopathy 2 (1); alopecia-mental retardation syndrome (2); frontonasal dysplasia 2 (1); hypotrichosis 7 (1); dermatopathia pigmentosa reticularis (1); hypotrichosis-lymphedema-telangiectasia-renal defect syndrome (1); loose anagen hair syndrome (2); alopecia, neurologic defects, and endocrinopathy syndrome (1); GAPO syndrome (1); Woodhouse-Sakati syndrome (1); IFAP Syndrome (1); Alopecia Congenita Keratosis Palmoplantaris (1); alopecia areata (20)
Evidence codes: IAGP association of genotype and phenotype; IDA direct assay; IEA electronic annotation; IEP expression pattern; IMP mutant phenotype

Associated genes (18):
- BDNF (brain derived neurotrophic factor): marker, IEP PMID:21729031
- CDSN (corneodesmosin): implicated, IAGP PMID:12754508
- CLDN1 (claudin 1): implicated, IAGP PMID:15521008; IAGP
- DSG4 (desmoglein 4): implicated via orthology, IEA based on Dsg4 (Rno)
- ESR2 (estrogen receptor 2): implicated, IAGP PMID:22014031
- FAR2 (fatty acyl-CoA reductase 2): implicated via orthology, IEA based on Far2 (Mmu)
- FOXN1 (forkhead box N1): implicated, IAGP PMID:10206641
- HLA-B (major histocompatibility complex, class I, B): implicated, IAGP PMID:7573371
- HR (HR lysine demethylase and nuclear receptor corepressor): implicated, IAGP PMID:9736769
- IGF1 (insulin like growth factor 1): marker, IEP PMID:10827403; IEP PMID:24499417
- KRT71 (keratin 71): implicated via orthology, IEA based on Krt71 (Rno)
- ODC1 (ornithine decarboxylase 1): implicated, IAGP
- PRSS8 (serine protease 8): implicated via orthology, IEA based on Prss8 (Rno)
- SREBF1 (sterol regulatory element binding transcription factor 1): implicated, IAGP
- TPMT (thiopurine S-methyltransferase): implicated, IDA PMID:24322830
- TRPV3 (transient receptor potential cation channel subfamily V member 3): implicated via orthology, IEA based on Trpv3 (Rno)
- VDR (vitamin D receptor): implicated, IMP PMID:11713240
- ZPR1 (ZPR1 zinc finger): implicated, IAGP

Shown not to apply (1):
- ESR2 : not implicated, IAGP PMID:22509838

Further genes annotated to more specific terms (36):
- AHSG (alpha 2-HS glycoprotein)
- ALX4 (ALX homeobox 4)
- ANTXR1 (ANTXR cell adhesion molecule 1)
- CCHCR1 (coiled-coil alpha-helical rod protein 1)
- CTLA4 (cytotoxic T-lymphocyte associated protein 4)
- DCAF17 (DDB1 and CUL4 associated factor 17)
- DNMT1 (DNA methyltransferase 1)
- EDNRA (endothelin receptor type A)
- EHMT2 (euchromatic histone lysine methyltransferase 2)
- GJA1 (gap junction protein alpha 1)
- HDAC1 (histone deacetylase 1)
- HDAC2 (histone deacetylase 2)
- HDAC7 (histone deacetylase 7)
- HLA-DQA1 (major histocompatibility complex, class II, DQ alpha 1)
- HLA-DQB1 (major histocompatibility complex, class II, DQ beta 1)
- HTRA1 (HtrA serine peptidase 1)
- IL18 (interleukin 18)
- IL1RN (interleukin 1 receptor antagonist)
- IL2 (interleukin 2)
- IL4 (interleukin 4)
- KDM1A (lysine demethylase 1A)
- KDM4A (lysine demethylase 4A)
- KDM4B (lysine demethylase 4B)
- KDM4C (lysine demethylase 4C)
- KDM5A (lysine demethylase 5A)
- KRT14 (keratin 14)
- LIPH (lipase H)
- LSS (lanosterol synthase)
- MBTPS2 (membrane bound transcription factor peptidase, site 2)
- MX1 (MX dynamin like GTPase 1)
- NOTCH4 (notch receptor 4)
- PPP1CB (protein phosphatase 1 catalytic subunit beta)
- PTPN22 (protein tyrosine phosphatase non-receptor type 22)
- RBM28 (RNA binding motif protein 28)
- SHOC2 (SHOC2 leucine rich repeat scaffold protein)
- SOX18 (SRY-box transcription factor 18)
